Organism: Homo sapiens
Source: Harmonizome dataset JASPAR Predicted Human Transcription Factor Targets 2025
Set type: transcription factor
Association: target gene-transcription factor associations predicted using known transcription factor binding site motifs
Measurement: association by computational motif search

Genes (2500):
SERPINF2, H4C15, SLC39A13-AS1, H3C7, ISY1-RAB43, H3C13, ASPHD2, PPAN-P2RY11, MAGEL2, SOWAHC, CT45A8, R3HDM4, SEPTIN10, ELOF1, ACSL4, ISG20L2, ZNF101, E2F4, TPGS1, PMPCA, ENTR1, VAMP7, H2AC11, POTEF, BCKDK,
MRPS34, TXN2, MRPL23, CHCHD2, ETF1, SERPINA2, LZTR1, RORA, FAM174C, STEAP4, PRKD2, POLR1D, SLC35G5, ZNF547, ZNF668, TOMM6, CD2BP2, CCDC137, UBE2Z, TRAPPC14, CARD19, CT45A10, MFSD6L, POLM, CCZ1B,
SMIM29, KLHL34, TSTD1, ELOA2, NME1-NME2, WHRN, COX7A1, CT45A7, PYCR3, WDR45B, MPC1, SLIT3, AZIN2, PLIN3, TYSND1, ZBTB46, MED14, PEMT, CFAP73, SMC1A, SNAI3, GPR152, PLCD3, LTBP3, ZNF593OS,
SLC1A5, UQCC4, SCO2, ZNF646, FRS3, POTEB3, UBL4A, MAGOHB, DPM1, MOCS3, FBXL17, OXLD1, FKBP1A, TMEM69, ABCB9, SLC20A2, ANKRD37, NUDT21, ING1, EXOSC4, SH3BGRL, NTAN1, PCED1A, SND1, SPATA2,
BIN3, METTL25B, MPG, ZNF319, ITM2C, MRPL30, MRM1, VIPAS39, ZDHHC14, SKAP1, F8A3, SBNO2, TMEM80, INTS1, HDDC2, MCC, RPL13A, ESRP2, PRR35, NLRP2B, DDX49, GOLGA3, PDAP1, HS3ST3A1, ADAMTS7,
LMNB2, STK4, REPS1, CENPT, DMWD, PXMP2, ATXN2, ODAD1, TUB, GOLGA2, NLRP3, RBPMS2, LRRC75A, SNRPA, CCPG1, PIERCE2, ZNF672, KRTAP26-1, PRR14, TSPAN9, MLXIPL, INTS6, CYB561A3, NADK2, SIM2,
APRT, RBL1, DNER, PLPP6, CABP4, GRHL1, MRPL13, TREML2, CNRIP1, HACL2, EGFL7, ICAM3, PTGES, EIF3A, ENO4, SIRT5, EPHA1, ZNF641, SPAM1, CORIN, CCDC102A, H2AC19, ANO10, PTPRA, DBT,
WASHC1, UBE2K, TLNRD1, RTP3, IL37, ZFPM1, FSTL1, FAF1, PYDC1, H2BC4, PLPP5, NOD2, LINC02762, ZNF384, WDR1, PIGF, DMAP1, ZNF557, MBD3L3, NUDT1, MRM2, EAF1, NPIPA8, CNBD2, EIF4ENIF1,
ZNHIT1, ZDHHC7, STK36, REXO1, PROC, PEX2, AURKAIP1, AP1S2, SMIM26, NOL10, VPS16, TTF1, PAFAH1B2, MORN1, CSNK2A2, RTL8A, XPO6, TRAPPC10, PHB2, EMG1, RMP64, ARPIN-AP3S2, CDC25B, OGFOD1, UBP1,
ABHD17A, CORO1B, ASMT, LEMD2, COQ10B, HTRA2, ZNF669, URB1, PARK7, SPATA17, ZFP3, MTRF1L, SCO1, KLHL18, DEPDC4, FOXL2NB, AVL9, NPAS3, SPPL2A, SLC25A21, DNAL1, TMED3, ARFRP1, AUP1, POLR2D,
ABI2, MMP12, LHFPL3, AK1, IMPDH1, MOCOS, ZKSCAN2, PTPN12, LEPROT, ZNF232, MOGAT2, NUP98, PGAP2, RIMBP3B, PCSK5, OPHN1, RASSF10, ANG, RSPH1, VPS26C, DYNLRB2, ZNF83, ITGB1BP1, DHRS3, VTI1A,
ATP5PF, CYP2R1, RPH3AL, LSM1, ZNRD2, ADCY8, ERAP1, ZC3H18, IDNK, MAGEC1, SLC25A35, CDK13, RAB6A, CPSF3, EPB41L2, GSPT1, NEDD4, MAN1A2, MYCBP, ACSS2, NHLRC1, SELENOS, RIC8A, TRIM52, NCK2,
ZMAT3, SLC9A8, ZNF514, YWHAZ, LMF1, AP1B1, WWC2, HCAR3, RPS6KA4, DNAJB12, ZFAND5, NETO1, NUDT18, RNF103-CHMP3, HYOU1, STRN, NANOS3, ENO3, HCAR2, LBHD2, AKR7L, MMS19, TRANK1, FADS2, KRABD4,
KCNK6, LILRA6, HSF5, SLC49A3, ST6GALNAC4, UTP3, DIPK1C, NICN1, EOGT, GYS1, RUVBL2, ARHGEF12, NPRL3, SOWAHD, ITGA7, ALDH4A1, SLC48A1, PCBP4, H2BC12, MRGPRG, PRPF31, PIGU, PLIN4, SERTAD1, DAAM1,
ASXL1, MICU2, SUPT5H, RPS16, PKMYT1, ARMCX4, PNMA5, LEO1, CYP24A1, MED12, ARL4C, PIK3R1, SIX5, ANKRD45, LMBR1, GGCT, SHISA2, PRKCA, PXDN, ABCA2, ARL16, DAZAP2, LMTK3, BAD, RALGAPA2,
KCNAB2, CAMK1D, NADSYN1, VWA1, CSPP1, HORMAD1, PRSS27, KDELR2, CAPNS1, AK8, DSCC1, BRAT1, IRF7, RSAD2, SULF2, ZYX, LCN1, GPR135, TGFBR1, FAM187B, CNOT2, GRK5, LNX2, NECTIN4, ADGRF3,
SOCS3, DEDD, KRTAP4-3, TRIR, ZNF706, TIRAP, NHSL1, SAMD5, DIDO1, GCGR, DNAJC13, CPLX3, OR10AD1, QSER1, ZP2, SNX7, BUD31, H2AC12, DNAAF2, STK39, NNAT, NOTCH2NLB, CHAD, C2CD2L, CD99,
H2AC20, KANSL2, GSG1L, PAPSS1, LY75-CD302, SGSM2, AGPAT2, UBE2L5, DNAJC5, LPCAT1, TMEM203, NDOR1, SERINC5, RNF141, LRRC27, CPSF1, PINX1, STK32C, P4HA1, SBNO1, IQUB, STBD1, HNRNPA2B1, FAM32A, WDR24,
MINDY3, TRMT112, PRDX5, SOCS4, ARPC4-TTLL3, MPZL3, APPL2, GRPEL2, RFNG, FKBP2, XRCC4, TMEM167A, CHERP, PARS2, ANXA4, MDH2, IPPK, MORC3, TP53RK, RCC1L, RNF25, FTHL17, FBXO32, SNRPD2, ANGPTL6,
SMUG1, ZNF528, DCTN5, PALB2, PHF21B, TMEM11, TRPM7, PPIL3, PRRG2, GTF2F1, ROMO1, COG3, PLAA, TM9SF3, ZNF593, HOMER2, GOSR2, DGKA, CYP4V2, DCUN1D5, COA6, NMBR, VTA1, GPBP1L1, NUP54,
GZF1, ZBED8L, CENPB, NACC2, ELAC2, PANX1, GEMIN8, BLOC1S4, TFCP2L1, FCHSD1, THAP7, LIG4, ZNF581, ZNF580, CDK5, SLFN12, ERVK3-1, CIB2, NOC3L, EIF3J, PPP4C, ADAT1, AP4E1, FBXL15, DACH2,
PSMG3, OSBPL6, NOL4L, DPY19L3, CXADR, TMED9, ZNF284, DEPDC1B, BLM, KRTAP16-1, SDF2, SNF8, MGAT5B, FOXL2, TTC4, DNAJB14, TBP, UNC45A, CIMAP1D, KCNH8, AXIN1, LYSMD1, SPATA6, CC2D1A, BRME1,
TUSC1, BRD9, TRIP13, KIF9, POTEG, TRMT2A, TMEM35B, ERLEC1, UBAC1, POC1B-GALNT4, ADGRG6, SLTM, ADPRM, NCOA4, SUCLG2, NT5C, SCAF4, PMEPA1, NEK7, PTGR3, PDPK1, ALKBH8, TEX13C, U2AF1, RSL24D1,
TIMCC, SACK1C, PRB2, RGL2, ANKRD42, TMF1, BBIP1, GDNF, ENDOV, GDAP2, FAM120C, PTCHD3, FBF1, DHX38, ABCD1, CDC27, RIBC2, SMC1B, TMEM107, SLC38A1, RFPL3, ACOT13, TDP2, STX1A, ARPC3,
VCP, NTF3, CARD16, SLC25A32, PIGG, ZNF721, CAMTA1, TOR1AIP2, CYB5R4, NFX1, FOXH1, PPP1R16A, ANKRD17, SLC26A11, FGF20, POM121C, ARHGAP6, SEZ6L, P3H4, NUP43, RCOR2, GGT7, POLR1A, PLK2, TRIP10,
MCFD2, BBLN, DHPS, DLL1, NCBP1, MAN2C1, IL10, LCE3B, POLG2, LIPT2-AS1, MARK1, BET1L, LHX8, RNF113A, POC1A, STK10, ASIC4, LDLR, FBXO38, KRTAP5-11, YARS1, BGN, ASTN1, GNPDA1, PDSS1,
ANGPTL8, NOL6, SYF2, SUCLG1, TIMM13, PGBD4, BNIP2, MFSD6, ATP9B, POLE, KHDC1, NCF1, VPS4B, CBX8, GDF6, HEXA, PHKA2, HPDL, GPX1, RTL8B, PLPPR3, TMEM116, DNAJC1, ENY2, MCM5,
HAUS5, COQ4, SIX1, FUCA1, DGCR6L, GNAT2, NTSR1, SLC8A3, TRMT10A, MTG1, ATP6V1H, BCL11A, UCK1, HSD11B2, SLC24A1, INTS14, DOCK5, MLLT1, TPR, MOGS, PHYKPL, MACROH2A1, SPRY3, MCF2L, ZC3H4,
AMOT, IST1, SERPINB1, MRPS18C, NANOS2, TMED7-TICAM2, PRPSAP1, TYW3, TATDN1, HCK, USH1C, KIF26B, NAAA, CLCN2, NEMP2, ARSJ, PDF, SHOX2, GPR31, NUTM2E, ZFP69, ZFYVE28, XKR7, BCL7B, CTBP1,
KLF14, FAM110A, CREB3L4, TNS1-AS1, PTK2, ASF1B, ACTR2, MYO9B, HAUS8, NUDT19, LPIN3, ZNF48, SDK2, SETX, SNAPC5, ZDHHC12, CSNK1G2, SNRPD3, GUCD1, AP2A2, FAM24B, PITRM1, NDUFA2, SNX14, DCAF1,
PPP1R35, KCTD15, SEC14L3, DPH2, ZNF70, PEPD, SCYL2, BAG4, BRD7, MRPL33, RPRD1A, VEGFC, SYNPO2, STX18, R3HCC1L, ITPKB, CHID1, DCLRE1C, ZBTB49, ENTPD2, RIC3, GPR108, PPP1R12C, GXYLT1, SMCR8,
RAPGEF5, IL12A, HARBI1, ICAM1, PASD1, SLC43A1, ATP2B4, ADAM29, NIFK, UBR7, ANXA11, DACH1, RNASEH2C, PCDH12, PPIC, APCDD1, TULP3, KIAA1549, KRT7, CGB1, ARF4, HSD17B14, ESPL1, KCNK1, PDSS2,
OR10S1, MRPL41, HMGCS1, GPR63, SUN1, DIAPH1, H2BC13, EPHA2, WBP4, PCGF2, ALOX12, DYNLT2B, SRD5A1, NSUN2, DCAF12L1, TMEM258, FEN1, MAPKAP1, PUS1, OAS3, ABCB6, TRAF4, SOX30, CMTR2, ALDH18A1,
LRP1B, PPIB, IKBKE, LYPLA2, CCNO, ESYT2, PSMB3, PDE4C, AKT3, DOCK3, ABITRAM, PDZD4, FOXC1, ARL2, DYNLL1, SYNJ1, MRPS35, AP1M2, S100A13, SLC37A2, HIGD2A, APCDD1L, UVSSA, SLC6A4, LBX1,
DEPDC5, PIEZO1, PTK2B, SIRT7, ATAT1, MGAT5, BCCIP, RPRML, UACA, COPE, G2E3, ESCO1, MOB1A, GCHFR, MCAT, SRRM2, FA2H, HAPSTR1, CD72, SOX8, SCN3B, ATP13A4, STK24, THBD, SELENON,
PREB, RIPPLY3, RNASE4, CARNMT1, RB1, ZNF496, RNASEH2A, SLC16A3, CTNNBIP1, FCMR, HACD4, DBNDD1, ADO, POLGARF, PLD4, EPOP, YJU2, LSR, WWC3, TOR3A, USP39, NME3, C8G, FBXW5, CLSPN,
KCTD12, ACBD4, SMKR1, SSH2, ATP5F1E, C1QTNF5, CBY3, CRAT, ERCC5, TEX261, SYNGAP1, PPBP, PDHB, SH3RF1, PLSCR4, MMP28, PCGF5, TERF1, NEDD9, CHST10, HES2, ARMC7, CTRB2, CUL3, TEAD3,
ACSS1, SEC31A, CDK11B, IFT54, CDH15, OR4F17, KCNH3, TRIM62, ZNF133, C1QL4, TMEM259, PTPN14, WNT10A, TLX3, SRD5A2, SOWAHB, DERL2, CDK11A, SH3KBP1, PRR20G, TCIRG1, COA8, FOXD4L3, TTC13, ARV1,
GPHRA, MBD4, PDIA4, EDNRA, KIF1C, TIMM29, CDKN2C, CHRAC1, COPG2, BAG5, RRP7A, HGS, LIN9, KLHL17, NOC2L, ADAMTS2, SESN1, CEP57L1, KCNH1, TMEM131, EOLA2, POFUT3, ABHD18, TMEM50A, SLC25A37,
OLFM2, PRSS57, LMO1, USP34, ZNF836, SVEP1, CPEB1, SOHLH1, BOD1, C1QTNF12, ATP8B4, PTK6, SMARCD2, ST14, RNF31, LGALS7B, GAS7, SLC16A9, AGXT, FAM90A26, ARMC3, USP37, IER3IP1, HOOK2, SPC24,
CYREN, OTULINL, PDXK, HAUS1, ATP5F1A, BRIX1, ATPAF1, SLC7A8, HSPA13, ZNF792, COL13A1, TPBGL, FEM1C, PRTFDC1, MIA3, G3BP1, ZP4, TMEM177, CLEC4D, RAI2, PEDS1, GBA3, HSPA12A, SPEGNB, GLB1L3,
PLEKHG7, RPL15, MDN1, TDRD9, ASCL1, GPNMB, BRWD3, DHCR7, PTP4A2, DEPTOR, RIPK4, EPHB4, ZNF181, SLC29A3, RBM33, TOX, GPC5, DMXL2, EFHC1, RNF139, KRTAP11-1, H2BC21, FLVCR1, SLC35G4, TAF11L13,
KRTAP4-5, PRKCG, DCPS, IFRD2, GRPEL1, PSG4, SH2B1, HMGA1, SCAF1, CDCA8, AIRIM, DNLZ, GABPB1, TMOD3, TBC1D10C, ANKRD34B, MISP, CHST3, BYSL, GDPD3, PSME1, FOXI1, PTGER3, MED21, AVPR1B,
TIMM50, GKN1, RELCH, FIBCD1, EFCAB11, TDP1, SLC27A2, TTLL6, SAMD4A, SLAMF9, RGCC, HES3, SRSF5, ENTREP3, CTNNAL1, SKOR2, CLDN9, PIK3R2, SNAI1, NOTCH4, RFPL2, RBCK1, ZNF85, CENPS-CORT, AKAP17A,
DDOST, TAF1A, PRR3, COX10, PNPLA4, ZNF787, DDX27, BOD1L1, CFAP298, CFAP298-TCP10L, RANBP3, KTI12, KCNMB3, TADA3, EPN1, RHOT2, STYXL1, UGGT1, MRPL54, TMEM230, DPP9, SLC38A10, TCOF1, PRKAB1, EDRF1,
FMR1NB, NFS1, MATN3, GTPBP4, IL17RA, ADIPOR1, PSMD13, SIRT3, CPT2, PIP4K2B, SPNS1, MRPL40, ADPRS, NR4A2, MYBL1, EIF2A, MINDY4, TMEM222, MPLKIP, ERBB2, TPD52L2, SF3A3, HPCA, UVRAG, HSPBP1,
AP1G1, INPP5F, FYRD1, BLZF1, ZNF334, TEX22, TAF1L, RAMAC, CARS1, SLC25A1, POTEC, ODAD3, B9D1, STIL, EIF1AD, NSUN6, ARL5B, MDM2, IDH3A, AFG3L2, LCA5L, PSCA, CST11, ARHGAP9, DDHD1,
DMTF1, CYB5A, CSAD, MBOAT7, SENP1, ICE2, SLC35H1, ZFP41, OSGEPL1, CSTF2, MEIS2, UBTD2, KIAA2013, PDS5A, NXT2, ARHGEF3, RPL29, YTHDC2, RBBP7, ALKBH3, NBPF12, UQCRQ, DHH, TWF1, CDCA5,
ZFPL1, MIEF2, FLOT2, JKAMP, MRPL53, PDCD7, TMEM161B, MDM4, CHMP1B, LPL, NCBP2, NCBP2AS2, ARIH2, HEATR5B, UBE2N, RFC4, HHEX, EML3, COX20, CEP95, SAXO2, EFL1, TMEM40, CKS1B, RASEF,
AFTPH, FBXL5, MRPL17, VPS52, RPS18, PSMC6, COPS7A, TMEM185B, UFD1, DCTD, AKT2, PIK3CB, TSSC4, ATP6V0A2, PNMA6E, DTD1, TNFRSF18, MAP3K13, PCSK7, FKBP15, SLC31A1, USF1, CLTC, ZBTB34, AKR1D1,
EXTL2, SLC30A7, LYPD4, DMRTC2, PEBP4, AKAP8, KNOP1, TUT7, SEMA4A, CHD7, FAM163A, MON2, TGOLN2, DGUOK, SH2D2A, GCC2, ZNF45, CLBA1, NKX6-1, YIPF1, BMPR2, ULBP2, SCLY, WDR90, ZNF511,
ZDHHC4, LRRC37A3, SNX3, PROKR2, ZDHHC6, ATP5PD, TAF1B, BTG3, KRT81, PIK3C3, CDH24, DISP2, SLC33A1, NKD2, GAPVD1, MED6, P3H1, ZNF407, PPHLN1, YAF2, SLC35F6, CENPA, METTL14, ZFP28, BORA,
VMA22, PLXNB1, MTERF4, MAPRE2, NDUFA1, NDST2, TBX5, ACTR1A, RPL37, STARD3, SLC33A2, ARAP2, POLI, UBXN1, PUS7L, SLC34A1, TAF7, SUMO2, TIAL1, POLR1B, RIOK3, UQCR11, PREX1, AKT1S1, FAAP100,
CZIB, FBXO21, SLC46A2, TXNL4B, RASA3, DNAJC28, PTPN18, CCDC122, KLC3, GPATCH2L, ANKK1, MSANTD2, PSMB5, NPRL2, SRGAP2B, NDUFB9, KANTR, SLC1A4, CDKN2AIP, SLC22A23, LHFPL6, SLC35E1, NECTIN2, KCNA3, FLT4,
ISOC2, CCDC92B, ABHD11, TRUB2, MRPL20, RNASE6, PHF7, REC114, IKZF1, NAV1, TAF2, GREB1, DUSP12, CUTA, NOP53, TACO1, PLA2G2C, IDH3B, YAP1, EMC7, ADAM23, BORCS6, CCNYL1, ZNF841, ZNF432,
BECN1, ODR4, DHX34, GRK4, ATP1B1, ZBTB12, SIGLEC12, PHF1, FASN, DHDDS, XPO5, NAGPA, SLC35C1, PSMB7, MOGAT3, PRKAG2, CENPH, ZNF511-PRAP1, NR0B2, ASAP1, ANOS1, PCBD1, IRF4, RAB5IF, UNC50,
COA5, ZFP36, DLEC1, U2SURP, PRP4K, TET3, EMC6, TAX1BP3, DTNBP1, C2CD4B, POPDC3, SUPT6H, ST20-MTHFS, MYO18A, SNAPC4, RABGGTA, GATA3, RO60, SPTLC2, ZNF775, BHLHA9, PAQR9, DXO, SNX9, KIF17,
HOXB7, COX17, SPOPL, NABP2, ARHGEF1, SMIM15, APOO, CHMP4B, PTGR1, SRMS, HSPA4, SH3BGRL3, OSER1, FUT7, TSNAX, GARNL3, RBMXL1, KYAT3, ELOVL1, MRPL34, ZDHHC17, DEK, LHX9, NCKAP1, UBR5,
HELZ2, SDC3, TEAD2, KLRG1, ABHD15, CENPVL3, KANSL1L, MVP, FAM162B, VAMP1, PPP2R1B, GATD3, LOXL3, ANLN, CHRNB2, ZFYVE27, DOHH, WDHD1, POP5, CIDEA, HELQ, FBXW2, MEF2D, SYCP2, CTSZ,
PYGL, MARCHF11, ZFP37, PEA15, CKS2, BRINP1, TTLL9, DUSP15, SFR1, EIF2S2, NEMP1, PARP12, SLC30A6, NEK5, COL4A1, GMNN, GON7, ZSCAN12, DPY19L2, PRSS50, COBL, RNFT2, FKBP10, ZSCAN25, OBI1,
MEIG1, DYSF, PSENEN, CD207, PDCD2, CAMTA2, RPL6, PRICKLE1, B4GALT6, BCL2L1, TUBGCP6, SLC35D3, ZNF571, DENND6A, RBPMS, IMPA1, MSH3, DHFR, EFCC1, SFPQ, MIF4GD, COMTD1, RABEPK, RPL8, NR4A1AS,
ZNF627, SLC4A11, ACOT9, OTUD1, HIVEP3, AKAIN1, MTA1, RMC1, ZNF483, ZNF611, FAM237A, COL18A1, AMMECR1L, XKR5, SPINK2, PDCL, FLII, MARK2, EVL, ZNF544, ANKS6, TCEANC, DESI2, RYK, MIDN,
PARPBP, NUP37, ZBTB42, YDJC, DMRT1, PLRG1, TEX12, PSMB8, PLCD1, SUGT1, DOK6, ATAD3A, AMIGO1, CAAP1, ZNF513, PDGFA, KIR3DL1, CLN3, RGS14, KBTBD8, SEC22B, AQP5, HMGXB3, MC2R, TAF8,
ZSCAN18, NRL, RAB5A, EFHB, HELB, CCDC15, BLOC1S1, OTUD4, REXO2, YES1, ITPKA, THADA, GLIPR2, WNK2, IFFO2, ZBED3, ASPSCR1, FAM107A, VWA7, SEC61G, KCNA7, TOP2A, EHD1, CRHR1, AKR7A3,
SETD2, RPL38, RCL1, ZFP36L2, RAB6D, MRGPRX3, MB21D2, EIF4A3, TTC31, CSGALNACT1, GAREM2, PANK3, NCOA1, INO80, NOP16, CES2, CIAO2B, DUSP2, NANP, ZNF562, NKAIN1, PSEN1, APP, DLGAP3, TAF9,
AK6, FGL2, CEP19, MROH8, CHST8, MARK4, CNPY2, UTP18, FUBP1, GIPC2, PLEKHD1, ANKS3, DNAAF8, TINF2, EDIL3, LIN37, ZEB1, ZFYVE9, USP3, PIGZ, SLC10A3, PPP3R2, ZNF550, LONRF1, PCIF1,
TMEM253, LGALS8, H3-7, EXD3, NOXA1, NPPC, MAD2L1, EPB41, RAX, GPR37, ZNF518A, TBL2, IPO8, COX19, GNA13, MAGEB2, PRMT6, AEBP1, NRTN, TMEM120B, ACOT8, ZSWIM3, VCPIP1, CSRP1, MRPS9,
CCDC25, GANAB, PAPOLB, PAM16, HNF1B, PLCXD3, NCOA3, IL20RA, RAB32, MARCHF2, AGA-DT, RPUSD1, MYPOP, LACC1, RCE1, HCN4, ACTN3, SERINC3, FREM3, CBX1, TRIM11, VANGL1, EXO5, TOGARAM1, ZNF747,
PLXNB2, CIMIP3, RHOG, PSMG2, SPIRE1, LBHD1, ZNF436, ZNF227, CHRDL2, CA13, RBIS, GSKIP, ATG2B, PIAS3, AMACR, FHIP2B, SDCCAG8, TAF6L, KLF16, NOD1, LYNX1-SLURP2, SFRP1, UBXN2A, AGAP3, GAB4,
GABRB2, CA4, DNAJB4, HS3ST1, ETV6, IRF6, SHANK2, LRRC20, CCDC43, TPM4, SALL3, MCM7, COA4, HSD17B8, ATP5PO, KAT6A, TOP1, TNFRSF10B, CHD6, MKS1, APAF1, IKBIP, RIMS4, ANAPC1, ACTL7B,
PHF2, PDCD1, KCNF1, RNF126, HMGB2, MIXL1, LDB2, TSPAN3, FAM78A, MED26, DCAF12L2, VSNL1, ERGIC1, YME1L1, ZNF707, RGS7, PEX12, ZNF622, MPL, FBH1, OLFML2B, GRIK4, GDAP1, PTPN9, USP15,
ACACA, ACOXL, LARP4B, HNRNPLL, CABP7, VSX1, ZNF512B, GPR174, EIF4A1, ST6GALNAC1, EPHB2, TIPRL, FOXO3B, HASPIN, CT45A5, TCP11X2, ALPK3, CCDC116, AHSA1, EPB41L4A, MTTP, SUN2, DNAL4, TNFRSF1A, TOP1MT,
STIMATE, STIMATE-MUSTN1, NRAS, SPNS3, NAT8, CLPB, SF3B4, BTBD1, PLEK2, HCFC1, EPHA6, MANEAL, ATP8B3, KIF11, IDE, VSIG2, DBNDD2, DPCD, UCN, SFMBT1, EEF1A2, TRIM15, STIM2, HMX1, NKIRAS1,
TENT5C, JAK1, B4GALT4, GRID1, PPP1R14C, SHISA9, UQCRFS1, FAM236B, SMIM44, TFPT, CRYGB, PPP3CB, MMP24OS, ENTREP2, PRDX2, DGCR2, SCRIB, SEPTIN1, SCGB1A1, TUBB4B, GYPE, ARHGAP26, PLBD1, TTC21A, CD248,
TXNDC11, TTLL13, KRT8, TIPE2, LILRB5, TNFAIP8L2-SCNM1, APOE, ZNF564, PPA1, DAND5, MON1B, KIF3B, RPS15, MAX, NIBAN3, GON4L, SYT12, ZNF213, FAM236C, NUDCD1, HMX3, DDRGK1, UNC13A, PABPC4L, RAPSN,
PTGER2, DLGAP1, CPEB2, TECPR2, UTS2B, IER3, ACD, PARD6A, FBXL6, JAK3, IPMK, KCNIP1, USP47, MEOX2, NEURL1, TMEM9B, ITPK1, CCDC51, FOXA2, INTS10, METTL17, CLOCK, HS3ST4, RAB43, HRH3,
FOXN2, ANKHD1-EIF4EBP3, SHMT1, PLA2G4C, TCEAL6, ISM2, MYBBP1A, MIPEP, TMEM121B, KCNK4, UBTD1, TBC1D7, OTUD7B, FEV, CCR7, TASP1, SIRAL2, RWDD2B, SH2D5, ANAPC11, GBX2, FZD7, CMBL, KRT32, TRIM29,
CD79A, FBXO24, LENEP, PHF3, CLEC1B, OTUD5, SLC6A12, ICMT, GALNT15, SYNPO, MAP3K15, ABHD14A-ACY1, SLC22A11, RAET1E, PALS2, TP73, KCNH2, UTP14A, ANKRD30BL, ZNF816-ZNF321P, GCLC, ZNF607, RAB12, GPR155, GSTZ1,
BCL2L2-PABPN1, NPNT, STX16, CNKSR3, FBXO48, ZFP91, LPXN, KANK3, RABL3, RGPD6, ACER1, ANKMY2, SSTR4, CXCL16, SWI5, CEP170, ZNF723, DUSP13B, THBS3, RPS6KB2, IVL, POU5F2, NPY4R2, LRP12, SOCS5,
PTPN7, ZNF507, GOLT1B, RECQL, MAGEB17, SLC35D4, TNNI2, OR10G6, TMX3, CCDC102B, SLC37A1, ZNF341, DLGAP4, ABHD8, TRIM35, ULK1, P2RY1, NXNL2, YPEL3, SORCS2, FOXM1, MIER2, NFATC2IP, APH1A, YRDC,
SPRR2F, ZNF839, GEMIN4, HMGCL, RSRP1, COG2, SPG11, SSC4D, STING1, KRTAP12-1, EIF4EBP1, TGIF2-RAB5IF, YWHAE, ABL1, ACBD3, GNG11, DIXDC1, WNT7A, XRN2, ZNF212, FAM53C, CNOT1, IL36R, WDR91, SMIM1,
PGM2L1, RUSC2, TUBGCP5, GPR146, P2RX2, ENOX1, TRIM25, PRKD3, MKRN1, SLC25A29, ADORA2B, STT3B, MTX1, H2AB1, H2AB2, KLHL36, LIN7C, LAMTOR3, SCAMP5, SLC39A1, CCNE1, IVNS1ABP, MAP3K3, PON1, CYP3A7-CYP3A51P,
PCCA, FAM47E-STBD1, RAB28, DPH7, ADSS1, IRAK1BP1, AGPAT5, ARL15, AP3S1, ATG12, ITSN2, BARX1, KRTAP10-3, CCDC126, IGF2BP2, IFFO1, CHGA, PRR29, TSLIG1, RBBP4, BIK, GPR162, CNIH3, TRAM1, ISLR2,
CCNQ, UCHL3, COMMD6, SLC27A6, PHKB, KRT33B, GAS2L2, CMC1, KCNG4, OSGIN1, PTGFRN, SLC7A14, ARID3C, KATNBL1, PWWP2B, EMILIN2, BNIP5, LINS1, CHRDL1, NUS1, CYS1, ANK1, DDX53, PLD2, PRAME,
ZNF154, EVC2, LIAT1, FBN1, ZFP69B, LRP2, MPPE1, MEX3B, IFNA13, CEP76, PPA2, LCMT2, B3GAT3, METAP1, ACTR1B, NPEPPS, PIP4K2A, OBSL1, FASTKD4, PITPNB, CR1, CDH12, ALG6, GLRA3, ANKFY1,
ANAPC2, BRIP1, GOLT1A, TMEM240, VEGFB, TMEM245, PALM3, ZNF467, DRC4, NBPF10, SURF1, SURF2, SLC6A6, GPR119, NLRC5, TSLIG3A, BUB1B, TMEM150A, SPAG9, RBM24, NUTF2, ZNF140, PTPN5, TTC33, PIP5K1C,
CCN4, STRN3, PLEC, HS6ST1, RFT1, RAX2, TMEM106C, ADAMTSL1, VAMP5, CISD3, PLEKHA6, DSC3, CLTB, PRDX3, CSF2, FZR1, MT1G, MOXD1, EXOC7, PLEKHS1, TMEM229B, ZNF260, CCNB3, SIRPB2, FTCD,
CRY2, MALT1, ABHD6, TBC1D15, ZNF488, STAT3, CLU, SLURP2, STK40, NIPAL2, DLG1, FCRL1, IL17C, RRP8, ILK, GK5, GTF2IRD2B, PDZD7, ZNF501, DIS3, IL7, CDH2, AQP3, RILPL2, MAGEH1,
CARD11, ANKRD53, MPPED2, CAB39L, MYCBP2, SKIL, MMAB, AARS2, MFF, RAVER1, SPAST, DDX39B, EEA1, HLA-DMA, KCNAB3, RPS12, RFX6, PDE8A, NUCB1, ACTN1, WNT3, WNT9B, LRRC73, ESPN, ZNF569,
PLCG1, SAMD3, TMEM200A, NTF4, PDGFC, PIPOX, NID1, IWS1, FUT3, CCDC38, ZSCAN9, MIGA2, TMEM179, NME6, NFYC, ZNF600, UROS, IRX5, MPP3, ARSD, SUPT4H1, TIMM17B, RAB40C, ARID4A, SACK1A,
KLHL1, NELFA, MYL11, KCTD1, TMEM132C, INPP5A, GLUL, SLC2A4RG, CDX2, KMT2B, SNRNP25, RAD9A, DPEP2, FAM178B, MMRN2, SVBP, CCSAP, YPEL5, CCT8, DUS3L, ACTRT2, IGFBP4, SIGLEC15, LRIG3, TMEM185A,
SMIM43, CCDC186, SEMA3D, PSMA7, DEF6, COG8, TPM3, CA8, CRYZ, ACTR3B, KIAA0319L, NCDN, TCEAL8, ARFGEF1, MS4A12, CAMK2D, RAB20, ST8SIA6, MPZ, MYOZ1, ATP6V1E2, TIMM17A, RIMKLA, ACAP2, CHADL,
PPP1R3G, CLIP1, SCN1B, PLCH1, IRF2, NUP188, NXPH3, DEFB1, HELZ, ACAD10, C6orf89, ADRA2C, DYRK2, CNOT6, GALR1, RBM14-RBM4, FZD5, CACNA1B, USP48, MKX, MGARP, SATB2, NR2C1, DYNLT3, GPR132,
ONECUT2, WIPF1, CUEDC1, MYO1F, RNASE3, CHST9, CLDN1, CLDN16, ALKBH5, SPATC1, ZNF346, ART5, MSH2, TTF2, PCDHB3, ZBTB7C, PACC1, RAD51C, KCNN1, DMTN, ZNF556, TRIM36, ACOX1, TEN1, INPPL1,
ALK, BLVRB, NR5A1, FLAD1, OAZ2, MRPL32, LCE3D, GAMT, N4BP1, ATOH7, TOPBP1, SLC12A8, TMEM50B, ABCC12, CCNL1, MED20, SIRT1, CS, OAF, FBXL19, IRF8, CPAP, IFT46, PAXBP1, SERPINA12,
LARP1, HOOK3, ACOT12, CAMK1, SH2D1B, ZC3HAV1L, ARMC2, HHATL, KCNC3, MKRN2, FRAT2, CSRNP1, DRGX, MYO5A, TAOK2, NSD3, DYNC1I1, LFNG, TOE1, ARHGAP1, ZNF746, GLDC, KCNT1, USP38, EXOC1L,
KIF20B, RUVBL1, KRTAP10-1, FAM246C, LINC02893, HS3ST3B1, LURAP1, TBC1D1, B3GNT8, MECP2, KANSL1, TATDN3, GSDMD, CHST2, NAA11, MRPL3, PHC3, PSG6, IGF2, ACAP3, C1QTNF8, SIPA1L2, ZNF367, APOOL, UGGT2,
APEX1, NKX6-3, STARD3NL, CHSY3, PDZRN3, THRSP, EIF5B, CD2AP, ACSM4, LOXL1, LRCOL1, LYAR, SDCBP2, ISLR, FOXN4, SLC4A7, TMEM165, EBF3, TRPC4, TSPYL2, LRPPRC, SEMA6D, CSDC2, PADI2, DENND4B,
PPP1CA, TUFM, RCVRN, LGALS9C, SLC6A8, SLF1, SETD1A, SIGLEC1, ACTRT3, TAFA5, SLC22A16, PIGN, AHNAK, FBXL16, PROK1, MAP3K2, SAT2, CYP26A1, TVP23C-CDRT4, SIGLEC14, SIGLEC5, UPP1, PRSS55, TLCD4-RWDD3, LMX1A,
CCT4, COPS6, ASB7, DYNC1H1, CALML5, DNPEP, TSR3, GNPTG, ATP7B, ALG11, LSMEM1, CLCN1, PFKFB3, TPPP2, ZNF253, TUT1, SRXN1, CSF2RA, ACOT7, RNF121, GSTM4, H2AC6, CCDC90B, RPS29, ZNF527

Gene list: ZBTB7A
zinc finger and BTB domain containing 7A.  (NCBI Entrez Gene Database, 51341)
Link: https://ncbi.nlm.nih.gov/gene/51341
